# sco2

Organism: Homo sapiens
Source: Harmonizome dataset GeneRIF Biological Term Annotations
Set type: biological term
Association: gene-biological term associations from literature-supported statements describing functions of genes
Measurement: association by literature curation

SCO2 cytochrome c oxidase assembly protein. Cytochrome c oxidase (COX) catalyzes the transfer of electrons from cytochrome c to molecular oxygen, which helps to maintain the proton gradient across the inner mitochondrial membrane that is necessary for aerobic ATP production. Human COX is a multimeric protein complex that requires several assembly factors; this gene encodes one of the COX assembly factors. The encoded protein is a metallochaperone that is involved in the biogenesis of cytochrome c oxidase subunit II. Mutations in this gene are associated with fatal infantile encephalocardiomyopathy and myopia 6. [provided by RefSeq, Oct 2014] (NCBI Entrez Gene Database, 9997)

Genes (13):
MT-CO2 SLC39A5 CTSH SCO2 SURF1 CENPI P3H2 SCO1 ZNF644 TP53 COX20 TIGAR TXN
